PMC1892100__F1
Homo sapiens, Harmonizome dataset PFOCR Pathway Figure Associations 2023

Image showing the human insulin signaling pathway from BioCarta (Pathway Figure Optical Character Recognition, )

Study: PMC1892100
Link: https://pfocr.wikipathways.org/figures/PMC1892100__F1.html
Set type: pathway

Genes (8):
GAB2 SOST GRB2 SRF SOS1 IRS1 RAF1 ELK1
